# N-acetylglucosamine kinase activity

Organism: Aspergillus nidulans FGSC A4
Source: Gene Ontology annotations
Aspect: molecular function
Evidence codes: IEA electronic annotation

Catalysis of the reaction: N-acetyl-D-glucosamine + ATP = N-acetyl-D-glucosamine 6-phosphate + ADP + H+.

Genes annotated directly (1):
- ANIA_11050 (uncharacterized protein): enables, IEA

Identifier: GO:0045127
Parent terms: is a carbohydrate kinase activity
